Organism: Mus musculus
Source: miEAA, miRTarBase mature

microRNAs (3):
- mmu-miR-5046
- mmu-miR-5106
- mmu-miR-669b-5p

microRNA set: Ankrd34b
